# phosphoribosylformylglycinamidine cyclo-ligase activity

Organism: Candida parapsilosis CDC317
Source: Gene Ontology annotations
Aspect: molecular function
Evidence codes: IEA electronic annotation

Catalysis of the reaction: 2-(formamido)-N(1)-(5-phospho-D-ribosyl)acetamidine + ATP = 5-amino-1-(5-phospho-D-ribosyl)imidazole + ADP + 2 H+ + phosphate.

Genes annotated directly (1):
- ADE5,7 (bifunctional aminoimidazole ribotide synthase/glycinamide ribotide synthase): enables, IEA

Identifier: GO:0004641
Parent terms: is a cyclo-ligase activity
